Organism: Gallus gallus
Source: Gene Ontology annotations
Aspect: molecular function
Evidence codes: IBA biological aspect of ancestor; IEA electronic annotation

Genes annotated directly (3):
- NOXO1: enables, IBA
- SH3PXD2A (SH3 and PX domains 2A): enables, IBA
- NOXA1: enables, IBA; IEA

Genes annotated directly: enables, IEA; IBA (4):
- NCF4 (neutrophil cytosolic factor 4)
- NCF1C (neutrophil cytosolic factor 1C pseudogene)
- SH3PXD2B (SH3 and PX domains 2B)
- NCF2 (neutrophil cytosolic factor 2)

GO term: superoxide-generating NADPH oxidase activator activity
Binds to and increases the activity of the enzyme superoxide-generating NADPH oxidase.
Identifier: GO:0016176
Parent terms: is a enzyme activator activity
